Organism: Homo sapiens
Source: Harmonizome dataset GeneSigDB Published Gene Signatures
Set type: PubMedID
Association: gene-PubMedID associations by PubMedID of publication reporting gene signature
Measurement: association by data aggregation

Genes (13):
GBP2 KRT5 GLI1 NOTCH3 NOTCH2 FZD9 DLL3 NUMB IL17B IFNG NUMBL GLI2 CD44

Set: 19302234-Table2
Study: PMID:19302234
Link: http://genesigdb.org/genesigdb/signaturedetail.jsp?signatureId=19302234-Table2
